# LPS510

Organism: Homo sapiens
Source: Enrichr library DepMap CRISPR GeneDependency CellLines 2023
Set type: genes whose CRISPR knockout reduces the fitness of a cancer cell line
Resource: https://depmap.org/

Genes (250):
ABHD15, ADAT3, AGAP2, AGAP9, ALDOC, ALG10B, ALX3, APEX2, AQP7, ARHGAP11A, ARPC2, ATMIN, BCAR3, BLTP2, BRAT1, C3orf38, CACNB3, CADM4, CAPN5, CASC3, CCDC22, CCDC74B, CDK5RAP3, CDS2, CEP131,
CEPT1, CERS2, CFB, CHTF8, CNN2, CNTNAP3, COG2, COG4, COG6, COMMD3, COXFA4, CREB1, CRYGD, CTAGE9, CTBP2, CTC1, CTDNEP1, CUL2, CYGB, DCAF15, DCTN1, DDRGK1, DDX43, DERL1, DERL2,
DICER1, DNPH1, DPH1, DPPA2, DPY30, DUXA, EGLN1, EXTL2, FAM50A, FBLIM1, FERMT2, FGFR1, FKBP1A, FLOT1, FOSL1, FOXN4, FOXO3, FRG2C, GCNT3, GMNN, GOLGA6D, GOLGA6L6, GOLGA8M, GOLGA8N, GOLGA8R,
GOLT1B, GPI, GPR17, H1-2, H2AC7, HAL, HAO2, HCFC1R1, HEATR3, HECTD1, HEXIM1, HIGD2A, HOXC9, HOXD11, HOXD13, HSD3B1, HSP90AA1, IGLON5, IPPK, ITGAV, JAZF1, JTB, KCNT1, KCTD10, KIAA1143,
KIFBP, KMT2B, KRTAP10-9, KRTAP5-3, LAGE3, LCE1B, LCE3A, LENG1, LIG1, LMNA, LRP4, LRRC37A2, LRRN4CL, LSM12, LSM14A, LTBP3, LTF, MAEA, MAFF, MED10, MED7, MOG, MOK, MRPS25, MRPS30,
MT2A, MTFMT, MZT2A, NCKAP1, NFKBIE, NFRKB, NISCH, NRBF2, NSRP1, NUP58, NWD1, ODR4, OR2L5, OR4K1, OR8I2, P3H1, PARL, PARP1, PCNX3, PDCL, PFKFB4, PIK3CA, PNKP, POGZ, POLR1G,
POLR3D, POT1, POTEH, POU6F1, PPM1G, PROCA1, PSTK, PTK2, PTPN1, PTTG1, PYM1, RAB7A, RANBP1, RANBP3, RAPGEF1, RCOR2, RFC1, RGPD4, RHOA, RICTOR, RIF1, RNF123, RNF14, RNF40, RNFT2,
RPP25L, RSRC2, RTN3, RXYLT1, S100A6, SAMD4B, SAP130, SCYL1, SEC23A, SEC62, SEL1L, SELENOH, SETD5, SGPP1, SHC1, SHLD2, SIRT5, SLC16A5, SLC25A28, SLC25A38, SLC4A1AP, SLC4A5, SLC52A2, SMIM3, SNRNP48,
SOX15, SP2, SPAG5, SPICE1, SSBP3, STRIP1, SURF4, SVBP, TAC4, TAF13, TAF1D, TCF7, TEFM, TEN1, THAP5, THOC6, TLN1, TMEM270, TOR2A, TPM4, TRAPPC2L, TSPYL5, TUBB2B, UBA5, UBA6,
UBR5, UFC1, UFL1, UFM1, UNC50, USE1, VPS29, VPS52, VPS53, VPS54, WASHC3, WASHC5, WDR38, WDTC1, WWTR1, XRCC2, YJEFN3, ZBTB7A, ZC3H10, ZC3H13, ZNF217, ZNF322, ZNF479, ZNF658, ZNF778
